Organism: Xenopus laevis
Source: Alliance of Genome Resources disease annotations
Evidence codes: IEA electronic annotation

Associated genes (9):
- sftpc.L (surfactant, pulmonary-associated protein C L homeolog): implicated via orthology, IEA based on SFTPC (Hsa)
- abca3.S (ATP binding cassette subfamily A member 3 S homeolog): implicated via orthology, IEA based on ABCA3 (Hsa)
- abca3.L (ATP binding cassette subfamily A member 3 L homeolog): implicated via orthology, IEA based on ABCA3 (Hsa)
- sftpa1.L (surfactant protein A1 L homeolog): marker via orthology, IEA based on SFTPA1 (Hsa)
- csf2rb.S (colony stimulating factor 2 receptor beta common subunit S homeolog): implicated via orthology, IEA based on CSF2RB (Hsa)
- csf2rb.L (colony stimulating factor 2 receptor beta common subunit L homeolog): implicated via orthology, IEA based on CSF2RB (Hsa)
- sftpb.S (surfactant, pulmonary-associated protein B S homeolog): marker via orthology, IEA based on SFTPB (Hsa) | implicated via orthology, IEA based on SFTPB (Hsa)
- sftpb.L (surfactant, pulmonary-associated protein B L homeolog): marker via orthology, IEA based on SFTPB (Hsa) | implicated via orthology, IEA based on SFTPB (Hsa)
- sftpc.S (surfactant, pulmonary-associated protein C S homeolog): implicated via orthology, IEA based on SFTPC (Hsa)

Disease: pulmonary alveolar proteinosis
A lung disease that is characterized by abnormal accumulation of surfactant occurs within the alveoli, interfering with gas exchange.
Identifier: DOID:12120
Synonyms: Pulmonary Alveolar Proteinoses
Parent terms: is a lung disease
